HIV Transcription Initiation
Homo sapiens, Harmonizome dataset Reactome Pathways 2024

Link: https://reactome.org/PathwayBrowser/#/R-HSA-167161
Set type: pathway
Association: protein-pathway associations from curated pathways
Measurement: association by literature curation

Genes (47):
CCNH, CDK7, ERCC2, ERCC3, GTF2A1, GTF2A2, GTF2B, GTF2E1, GTF2E2, GTF2F1, GTF2F2, GTF2H1, GTF2H2, GTF2H3, GTF2H4, GTF2H5, MNAT1, POLR2A, POLR2B, POLR2C, POLR2D, POLR2E, POLR2F, POLR2G, POLR2H,
POLR2I, POLR2J, POLR2K, POLR2L, TAF1, TAF10, TAF11, TAF12, TAF13, TAF15, TAF1L, TAF2, TAF3, TAF4, TAF4B, TAF5, TAF6, TAF7, TAF7L, TAF9, TAF9B, TBP
